Organism: Homo sapiens
Source: miEAA, GO Annotations indirect mature

microRNAs (90):
hsa-let-7b-5p, hsa-miR-106a-5p, hsa-miR-1237-5p, hsa-miR-1266-3p, hsa-miR-1271-3p, hsa-miR-1275, hsa-miR-140-3p, hsa-miR-1468-3p, hsa-miR-152-5p, hsa-miR-188-3p, hsa-miR-192-5p, hsa-miR-196a-3p, hsa-miR-1976, hsa-miR-19a-3p, hsa-miR-19b-3p, hsa-miR-2276-5p, hsa-miR-296-3p, hsa-miR-3135a, hsa-miR-3190-5p, hsa-miR-3606-5p, hsa-miR-371a-5p, hsa-miR-371b-5p, hsa-miR-372-5p, hsa-miR-373-5p, hsa-miR-3918,
hsa-miR-3926, hsa-miR-4260, hsa-miR-4263, hsa-miR-4427, hsa-miR-4432, hsa-miR-4433a-3p, hsa-miR-4436b-5p, hsa-miR-4488, hsa-miR-4499, hsa-miR-450a-2-3p, hsa-miR-451b, hsa-miR-455-5p, hsa-miR-4649-3p, hsa-miR-4665-5p, hsa-miR-4696, hsa-miR-4697-5p, hsa-miR-4704-3p, hsa-miR-4768-3p, hsa-miR-5008-3p, hsa-miR-5008-5p, hsa-miR-508-5p, hsa-miR-513a-5p, hsa-miR-532-3p, hsa-miR-544b, hsa-miR-548ac,
hsa-miR-548aj-5p, hsa-miR-548aw, hsa-miR-548bb-3p, hsa-miR-548d-3p, hsa-miR-548f-5p, hsa-miR-548g-5p, hsa-miR-548h-3p, hsa-miR-548s, hsa-miR-548x-5p, hsa-miR-548z, hsa-miR-550a-3-5p, hsa-miR-550a-5p, hsa-miR-550b-2-5p, hsa-miR-551b-5p, hsa-miR-5572, hsa-miR-580-3p, hsa-miR-6070, hsa-miR-6089, hsa-miR-616-5p, hsa-miR-642a-5p, hsa-miR-6501-3p, hsa-miR-6509-3p, hsa-miR-6512-3p, hsa-miR-6720-5p, hsa-miR-6734-3p,
hsa-miR-6737-3p, hsa-miR-6751-5p, hsa-miR-6803-5p, hsa-miR-6845-3p, hsa-miR-6846-5p, hsa-miR-6848-5p, hsa-miR-6849-3p, hsa-miR-6889-3p, hsa-miR-6892-3p, hsa-miR-7109-3p, hsa-miR-7109-5p, hsa-miR-7110-3p, hsa-miR-7157-3p, hsa-miR-766-3p, hsa-miR-873-3p

microRNA set: ERCC4-ERCC1 complex (GO:0070522)
